Gene list: GOBP_NEGATIVE_REGULATION_OF_ACTIN_FILAMENT_POLYMERIZATION
Species: Homo sapiens
Database: MSigDB 2026.2.Hs, GO biological process
Description: negative regulation of actin filament polymerization
Exact source: GO:0030837

Members (49):
ADD2, CYRIB, LMOD1, FLII, ADD3, CRACD, TRIOBP, KANK2, SSH2, CARMIL2, SLIT2, TMOD2, CAPZA3, KANK1, CAPZA1, SVIL, TMSB4X, TMOD3, MIR214, VILL, CAPZB, CARMIL1, CAPZA2, PRKCD, HIP1R,
RDX, WASHC2C, TWF2, GSN, VIL1, SSH3, CAPG, TWF1, TMOD1, MTPN, ASB2, MYADM, ADD1, EPS8, SCIN, LMOD3, KANK4, ARFGEF1, TMOD4, AVIL, KANK3, LMOD2, CFL1, SSH1
